Organism: Homo sapiens
Source: INOH, ConsensusPathDB

Genes (20):
PFKFB2, HK2, NANS, GFPT2, UAP1, GCK, GFPT1, CMAS, GNE, MPI, HK1, PFKFB1, GNPNAT1, RENBP, PFKFB4, PFKFB3, GNPDA1, NAGK, HK3, PGM3

Pathway: Aminosugars metabolism
